Organism: Homo sapiens
Source: TransmiR v3, ChIP-seq

Level 1: binding at a predicted promoter (1):
hsa-mir-12136

Level 2: binding at a promoter supported by high-throughput data (1):
- hsa-mir-4485

Transcription factor: PRMT6 (protein arginine methyltransferase 6)
